# PMC6718812-mmc2.xlsx-UP-regulated By FGF2-List Of UP-regulated Genes In RNA-seq Of FGF2-treated HDFs

Organism: Homo sapiens
Source: Enrichr library Rummagene signatures
Set type: gene sets mined from supplementary tables of open-access papers
Resource: https://rummagene.com/

Labelled up (383):
BZW1, CPNE3, ARHGAP22, UBALD2, TMEM158, CLIC1, CTSK, LPXN, NHSL2, PAK1, HS3ST3A1, GPRIN1, SPRED3, RASA1, ANTXR2, POU2F2, E2F1, MAP4K4, NCAM1, YWHAQ, LRRC8C, NET1, KCNMA1, KIAA1217, MMP3,
ANKH, AK5, CAMK2N1, LRATD1, PHLDA1, APBA1, FZD1, TBX3, MCM2, FAM180A, CD59, MYO5A, ECE1, FGF5, ECM1, SYT7, TUT7, CD109, MCM5, NCALD, GRAMD1B, TRERF1, PLXNA2, LGALS1, SLCO4A1,
GSTO1, MLPH, RAPGEF3, JADE2, SCUBE3, CD68, DUSP6, CTSS, CCDC85B, RAC2, LAPTM5, FANCA, LTBP1, RIN1, ITGA2, ABLIM3, ADAMTSL1, NIBAN1, OLFML2B, RPS6KA3, HIPK2, DOT1L, RGS3, MCM3, RBPJ,
ADGRG1, LCE1C, SATB2, SH3PXD2B, ACVRL1, SPHKAP, ETV1, HPCAL1, MT1X, IFFO1, ELK3, PARP4, NRIP3, PFKFB3, TNFRSF25, MCM4, SFRP1, MT2A, SFXN3, ADRA1D, HMGA1, MMP14, PLIN2, LRRFIP2, DENND3,
SVIL, SYT11, PRLR, SLC29A1, TFPI2, GDNF, TFPI, CEP170, TSHZ3, IGFBP5, FJX1, SNCG, IL13RA2, CDCP1, TMEM171, TMEM35A, ARL2, OSBP2, USP53, GNG11, SACS, SERPINB2, NTSR1, FYCO1, LRRN4CL,
WNT9A, SLC8A1, CPXM2, CSMD2, LCE1E, FBXO33, TNXB, ETV5, IL4R, CAPN2, NRG2, COL10A1, TRPV2, SMIM29, EHD3, CBFB, RGS17, SALL1, DHRS13, RASSF8, ENPP1, RNF24, LCE1B, TNFRSF21, SYNE3,
SLC6A6, MAT2A, LAMA5, KCNQ5, PAG1, FMNL2, SNN, NIBAN2, CTSV, HGF, NPTX1, MRPS6, PAMR1, E2F7, PRKCD, MMP16, GEM, ATP2B4, NES, SEMA3A, NT5E, SLC6A15, HAS2, PRKG2, TLE3,
USP36, EIF1AY, DCBLD2, DOCK4, PHC2, RASA3, MCM7, SCFD2, ERRFI1, HYCC1, ARHGAP18, EIF1AX, NAV3, SH3KBP1, PPP1R18, KIAA1549L, GNG2, CHST2, MAPKBP1, ADGRL4, STC1, DUSP5, CDKN2D, CORO2B, PLAUR,
PPFIBP1, SMTN, FZD8, WWTR1, SYNE2, HSD3B7, GREM2, TNFRSF1B, COPRS, HIVEP3, SH2B3, LRP8, RNF157, PID1, WLS, PHLDA2, MET, LRIG1, NCEH1, SLK, ARRB1, HMGA2, MIMS2, MYO1E, NTNG1,
RAB3B, JUN, SYNM, DENND2A, RASSF2, TRIOBP, DYNC1H1, TJP2, TIPE3, NTM, DNMT1, ANXA1, GPR68, ESM1, CAPG, UBASH3B, MAPKAPK3, PREX1, SH3GLB2, PITPNC1, LIMD1, VAT1L, MAP3K5, MRPL15, FIP1L1,
STRIP2, FST, KLF6, TMEM200A, EBF2, ETV4, MGAT5, CDYL2, GLUL, KCTD12, CNIH3, MYO10, RNF152, SEMA7A, FOSL1, FHOD3, CARHSP1, MAN1A1, HBEGF, CTSL, RFX8, PLCXD3, GALNT6, MOXD1, EPHB1,
SYNJ2, NAGS, VEPH1, BCL2L1, S100A6, TAOK3, ITGA10, ITPR3, PLXNA4, MAP1B, PTGER3, PHLPP1, SPRY2, GALNT12, TBX2, S100A4, PDGFRA, SPEG, PRRX1, SPRED1, OPCML, SPRY4, ATP2B1, CPNE7, MCL1,
CIT, IRX1, SLC35E4, IRAK2, PLAT, PLEKHG5, COL13A1, STX1A, BCAR3, CPED1, SSX2IP, INA, FMNL3, HSPA8, HOMER3, ITGB3, VEGFC, SDCCAG8, MYH15, KLHL21, KREMEN1, DUSP3, SIPA1L3, ZC3H12C, DNMBP,
TMOD2, APLP2, ELOVL1, TOR4A, KPRP, IER2, CKB, FRMD4A, TMEM131, PXN, PLCXD1, ATP9A, PNP, C2CD2, MFSD1, OLFML2A, ZNF536, PODXL, TENM4, PBX3, EHBP1L1, SMAGP, PSD4, PRDM8, THBD,
BMAL2, ENC1, MACIR, AHNAK2, H1-0, TGM2, PLCB3, ABHD2, MGLL, CCND1, STEAP3, TFAP2C, SLIT2, SLC9A7, ANGPTL4, FOXF1, NR1D1, STX1B, TNXA, PPM1F, RGS4, MDGA1, TOX2, SMURF2, CAPN5,
MMP1, ELOVL6, ANPEP, ABI3BP, SH3BGRL3, PLAU, CHST7, SLC20A1

Study: PMC6718812
